# alpha1-adrenergic receptor activity (GO:0004937)

Organism: Mus musculus
Source: miEAA, GO Annotations indirect mature

microRNAs (11):
mmu-miR-466p-5p mmu-miR-466l-5p mmu-miR-466e-5p mmu-miR-1187 mmu-miR-466d-5p mmu-miR-511-3p mmu-miR-466i-5p mmu-miR-466k mmu-miR-1198-5p mmu-miR-1897-5p mmu-miR-466a-5p
